Organism: Canis lupus familiaris
Source: Gene Ontology annotations
Aspect: biological process
Evidence codes: IEA electronic annotation

Genes annotated directly (3):
- STAP1 (signal transducing adaptor family member 1): involved in, IEA
- PRKCH (protein kinase C eta): involved in, IEA
- NFAM1 (NFAT activating protein with ITAM motif 1): involved in, IEA

GO term: positive regulation of B cell receptor signaling pathway
Any process that activates or increases the frequency, rate or extent of signaling pathways initiated by the cross-linking of an antigen receptor on a B cell.
Identifier: GO:0050861
Synonyms: positive regulation of B cell receptor signalling pathway; positive regulation of B lymphocyte receptor signaling pathway; positive regulation of B lymphocyte receptor signalling pathway; positive regulation of B-cell receptor signaling pathway; positive regulation of B-cell receptor signalling pathway; positive regulation of B-lymphocyte receptor signaling pathway
Parent terms: is a regulation of B cell receptor signaling pathway; is a positive regulation of antigen receptor-mediated signaling pathway
Regulates: positively regulates B cell receptor signaling pathway
